Disease: Leigh disease
Species: Mus musculus
Database: Rat Genome Database disease ontology annotations
Description: A cytochrome-c oxidase deficiency disease characterized by progressive loss of mental and movement abilities. Symptoms usually begin between ages of three months and two years and include loss of appetite, vomiting, irritability and seizure activity.
Identifier: DOID:3652
Synonyms: infantile Leigh disease; infantile necrotizing encephalomyelopathy; infantile subacute necrotizing encephalopathy; juvenile Leigh disease; juvenile subacute necrotizing encephalomyelopathy; juvenile subacute necrotizing encephalopathy
Parent terms: is a cytochrome-c oxidase deficiency disease; is a Pyruvate Metabolism, Inborn Errors; is a Metabolic Brain Diseases, Inborn
Child terms with annotated genes: mitochondrial short-chain enoyl-CoA hydratase 1 deficiency (1); 3-methylglutaconic aciduria with deafness, encephalopathy, and Leigh-like syndrome (2); French Canadian Leigh disease (2); Leigh Syndrome due to Mitochondrial Complex IV Deficiency (1); Maternally Inherited Leigh Syndrome (2); Leigh Necrotizing Encephalopathy due to Pyruvate Carboxylase Deficiency (1); Leigh Syndrome, X-Linked (1); Leigh Syndrome Due To Mitochondrial Complex I Deficiency (3); Lipoyltransferase 1 Deficiency (1)
Evidence codes: IAGP association of genotype and phenotype; IMP mutant phenotype; ISO sequence orthology

Genes annotated directly (70):
- Ankrd11 (ankyrin repeat domain 11): ISO from ClinVar PMID:25741868
- Atp5po (ATP synthase peripheral stalk subunit OSCP): ISO from ClinVar PMID:25741868
- Bcs1l (BCS1 homolog, ubiquinol-cytochrome c reductase complex chaperone): ISO from ClinVar PMID:12215968; ISO from ClinVar PMID:17314340
- Col6a3 (collagen, type VI, alpha 3): ISO from ClinVar
- Coq9 (coenzyme Q9): ISO from ClinVar PMID:25741868
- Cox10 (heme A:farnesyltransferase cytochrome c oxidase assembly factor 10): ISO from ClinVar PMID:22592081
- Cox15 (cytochrome c oxidase assembly protein 15): ISO PMID:15235026; ISO from ClinVar PMID:25741868
- Dlat (dihydrolipoamide S-acetyltransferase): ISO from ClinVar PMID:25741868
- Dld (dihydrolipoamide dehydrogenase): ISO from ClinVar PMID:25741868
- Echs1 (enoyl Coenzyme A hydratase, short chain, 1, mitochondrial): ISO from CTD PMID:25125611; ISO from ClinVar PMID:25393721
- Ercc8 (excision repaiross-complementing rodent repair deficiency, complementation group 8): ISO from ClinVar PMID:25741868
- Fars2 (phenylalanine-tRNA synthetase 2, mitochondrial): ISO from ClinVar PMID:22833457
- Fastkd2 (FAST kinase domains 2): ISO from ClinVar PMID:25741868
- Fbxl4 (F-box and leucine-rich repeat protein 4): ISO from ClinVar PMID:23993193
- Foxred1 (FAD-dependent oxidoreductase domain containing 1): ISO from ClinVar PMID:20818383
- Gfm1 (G elongation factor, mitochondrial 1): ISO from ClinVar PMID:16199547
- Gfm2 (G elongation factor, mitochondrial 2): ISO from ClinVar PMID:25741868
- Htra2 (HtrA serine peptidase 2): ISO from ClinVar PMID:25741868
- Iars2 (isoleucine-tRNA synthetase 2, mitochondrial): ISO from ClinVar PMID:25130867
- Kdg4 (alpha-ketoglutarate dehydrogenase subunit 4): ISO from ClinVar
- Lipt1 (lipoyltransferase 1): ISO from ClinVar PMID:25741868
- Lrpprc (leucine-rich PPR-motif containing): ISO PMID:12529507; ISO PMID:17050673; ISO from ClinVar PMID:25741868
- mt-Atp6 (ATP synthase 6, mitochondrial): ISO from ClinVar PMID:10590437; ISO from ClinVar PMID:16050984
- mt-Atp8 (ATP synthase 8, mitochondrial): ISO from ClinVar PMID:11062027
- mt-Co1 (cytochrome c oxidase I, mitochondrial): ISO from ClinVar PMID:10577941; ISO from ClinVar PMID:11349229; ISO from ClinVar PMID:15647368
- mt-Co2 (cytochrome c oxidase II, mitochondrial): ISO from ClinVar PMID:10590437; ISO from ClinVar PMID:11799391
- mt-Co3 (cytochrome c oxidase III, mitochondrial): ISO from ClinVar PMID:11063732
- mt-Cytb (cytochrome b, mitochondrial): ISO from ClinVar PMID:10329023
- mt-Nd1 (NADH dehydrogenase 1, mitochondrial): ISO from ClinVar PMID:10520236
- mt-Nd2 (NADH dehydrogenase 2, mitochondrial): ISO from ClinVar PMID:10590437; ISO from ClinVar PMID:11820805
- mt-Nd3 (NADH dehydrogenase 3, mitochondrial): ISO from ClinVar PMID:11456298; ISO PMID:14705112
- mt-Nd4 (NADH dehydrogenase 4, mitochondrial): ISO from ClinVar PMID:14581685
- mt-Nd4l (NADH dehydrogenase 4L, mitochondrial): ISO from ClinVar PMID:10590437; ISO from ClinVar PMID:19394449
- mt-Nd5 (NADH dehydrogenase 5, mitochondrial): ISO from ClinVar PMID:10589546; ISO from ClinVar PMID:11102991; ISO PMID:18495510
- mt-Nd6 (NADH dehydrogenase 6, mitochondrial): ISO from ClinVar PMID:10072046; ISO from ClinVar PMID:11241853; ISO PMID:20019223
- mt-Ta (tRNA alanine, mitochondrial): ISO from ClinVar PMID:10590437
- mt-Th (tRNA histidine, mitochondrial): ISO from ClinVar PMID:10590437
- mt-Ti (tRNA isoleucine, mitochondrial): ISO from ClinVar PMID:10590437
- mt-Tk (tRNA lysine, mitochondrial): ISO from ClinVar PMID:12784281
- mt-Tl1 (tRNA leucine 1, mitochondrial): ISO from ClinVar PMID:10799437
- mt-Ts1 (tRNA serine 1, mitochondrial): ISO from ClinVar PMID:10577941
- mt-Tv (tRNA valine, mitochondrial): ISO from ClinVar PMID:11799391
- mt-Tw (tRNA tryptophan, mitochondrial): ISO from ClinVar PMID:10590437; ISO from ClinVar PMID:19349200
- Mtfmt (mitochondrial methionyl-tRNA formyltransferase): ISO from ClinVar PMID:21907147
- Ndufa10 (NADH:ubiquinone oxidoreductase subunit A10): ISO from ClinVar PMID:25741868
- Ndufa12 (NADH:ubiquinone oxidoreductase subunit A12): ISO from ClinVar PMID:25741868
- Ndufa9 (NADH:ubiquinone oxidoreductase subunit A9): ISO from ClinVar PMID:25741868
- Ndufaf2 (NADH:ubiquinone oxidoreductase complex assembly factor 2): ISO from ClinVar PMID:16200211
- Ndufaf5 (NADH:ubiquinone oxidoreductase complex assembly factor 5): ISO from ClinVar PMID:16199547
- Ndufaf6 (NADH:ubiquinone oxidoreductase complex assembly factor 6): ISO from ClinVar PMID:25741868
- Ndufs1 (NADH:ubiquinone oxidoreductase core subunit S1): ISO from ClinVar PMID:25741868
- Ndufs2 (NADH:ubiquinone oxidoreductase core subunit S2): ISO PMID:20819849
- Ndufs3 (NADH:ubiquinone oxidoreductase core subunit S3): ISO from CTD PMID:14729820; ISO from ClinVar PMID:17576681
- Ndufs4 (NADH:ubiquinone oxidoreductase core subunit S4): IAGP from MouseDO; IMP PMID:20534480; IMP PMID:22653057; 5 more
- Ndufs7 (NADH:ubiquinone oxidoreductase core subunit S7): ISO from ClinVar PMID:10330338
- Ndufs8 (NADH:ubiquinone oxidoreductase core subunit S8): ISO from ClinVar PMID:25326637
- Ndufv1 (NADH:ubiquinone oxidoreductase core subunit V1): ISO from ClinVar PMID:10080174
- Parl (presenilin associated, rhomboid-like): IAGP from MouseDO
- Pyroxd2 (pyridine nucleotide-disulphide oxidoreductase domain 2): ISO from ClinVar PMID:25741868
- Sco1 (SCO1 cytochrome c oxidase assembly protein): ISO from ClinVar PMID:17576681
- Sdha (succinate dehydrogenase complex, subunit A, flavoprotein (Fp)): ISO from ClinVar PMID:11423010; ISO PMID:7550341
- Sdhc (succinate dehydrogenase complex, subunit C, integral membrane protein): IAGP from MouseDO
- Serac1 (serine active site containing 1): ISO from ClinVar PMID:25741868
- Slc19a3 (solute carrier family 19, member 3): ISO from OMIA PMID:10664957
- Sod2 (superoxide dismutase 2, mitochondrial): IAGP from MouseDO
- Surf1 (surfeit gene 1): IAGP from MouseDO; ISO from ClinVar PMID:1044388; ISO from ClinVar PMID:10443880; 2 more
- Taco1 (translational activator of mitochondrially encoded cytochrome c oxidase I): ISO from CTD PMID:19503089
- Timmdc1 (translocase of inner mitochondrial membrane domain containing 1): ISO from ClinVar PMID:25741868
- Tpk1 (thiamine pyrophosphokinase): ISO from ClinVar PMID:17576681
- Vps13d (vacuolar protein sorting 13D): ISO from ClinVar PMID:25741868

Further genes annotated to more specific terms (3):
Pcx, Pdha1, Atp2b2
